Gene list: TG(22:4(7Z,10Z,13Z,16Z)/18:1(11Z)/22:5(4Z,7Z,10Z,13Z,16Z))
Species: Homo sapiens
Database: Harmonizome dataset HMDB Metabolites of Enzymes
Link: http://www.hmdb.ca/metabolites/HMDB54722
Set type: metabolite
Association: protein-metabolite associations by manual literature curation
Measurement: association by literature curation

Genes (34):
- APOA1 (apolipoprotein A1)
- APOA4 (apolipoprotein A4)
- APOA5 (apolipoprotein A5)
- APOB (apolipoprotein B)
- APOC3 (apolipoprotein C3)
- APOE (apolipoprotein E)
- CD36 (CD36 molecule (CD36 blood group))
- CEL (carboxyl ester lipase)
- CES1 (carboxylesterase 1)
- CETP (cholesteryl ester transfer protein)
- CPT1A (carnitine palmitoyltransferase 1A)
- CPT1B (carnitine palmitoyltransferase 1B)
- CPT2 (carnitine palmitoyltransferase 2)
- DGAT1 (diacylglycerol O-acyltransferase 1)
- DGAT2 (diacylglycerol O-acyltransferase 2)
- LIPA (lipase A, lysosomal acid type)
- LIPC (lipase C, hepatic type)
- LIPE (lipase E, hormone sensitive type)
- LIPF (lipase F, gastric type)
- LIPG (lipase G, endothelial type)
- LPL (lipoprotein lipase)
- MGLL (monoglyceride lipase)
- MOGAT1 (monoacylglycerol O-acyltransferase 1)
- MOGAT2 (monoacylglycerol O-acyltransferase 2)
- MOGAT3 (monoacylglycerol O-acyltransferase 3)
- MTTP (microsomal triglyceride transfer protein)
- P4HB (prolyl 4-hydroxylase subunit beta)
- PLB1 (phospholipase B1)
- PNLIP (pancreatic lipase)
- PNLIPRP1 (pancreatic lipase related protein 1)
- PNLIPRP2 (pancreatic lipase related protein 2 (gene/pseudogene))
- PNPLA3 (patatin like domain 3, 1-acylglycerol-3-phosphate O-acyltransferase)
- PNPLA4 (patatin like domain 4, phospholipase and triacylglycerol lipase)
- SLC27A1 (solute carrier family 27 member 1)
